Organism: Macaca mulatta
Source: Gene Ontology annotations
Aspect: biological process
Evidence codes: IEA electronic annotation

Genes annotated directly: involved in, IEA (4):
- CASQ2 (calsequestrin 2)
- GSTM4 (glutathione S-transferase mu 4)
- RYR1 (ryanodine receptor 1)
- RYR2 (ryanodine receptor 2)

GO term: cellular response to caffeine
Any process that results in a change in state or activity of a cell (in terms of movement, secretion, enzyme production, gene expression, etc.) as a result of a caffeine stimulus. Caffeine is an alkaloid found in numerous plant species, where it acts as a natural pesticide that paralyzes and kills certain insects feeding upon them.
Identifier: GO:0071313
Parent terms: is a response to caffeine; is a cellular response to alkaloid; is a cellular response to purine-containing compound
